Organism: Homo sapiens
Source: miEAA, TAM Function precursor

microRNAs (22):
hsa-mir-107, hsa-mir-122, hsa-mir-132, hsa-mir-16-1, hsa-mir-16-2, hsa-mir-181a-1, hsa-mir-181a-2, hsa-mir-181d, hsa-mir-182, hsa-mir-183, hsa-mir-191, hsa-mir-192, hsa-mir-194-1, hsa-mir-194-2, hsa-mir-219a-1, hsa-mir-219a-2, hsa-mir-219b, hsa-mir-26a-1, hsa-mir-26a-2, hsa-mir-29a, hsa-mir-29c, hsa-mir-96

microRNA set: Circadian Rhythm
